ZNRD2 (Homo sapiens): relations recorded in MSigDB transcription factor motif sets

ZNRD2 has its expression controlled by ALX4; ZNF384.